combined oxidative phosphorylation deficiency
Mus musculus, Alliance of Genome Resources disease annotations

A mitochondrial metabolism disease that is characterized by growth retardation, microcephaly, hypertonia, encephalopathy, cardiomyopathy and liver dysfunction.

Identifier: DOID:0060286
Parent terms: is a mitochondrial metabolism disease
Child terms with annotated genes: combined oxidative phosphorylation deficiency 44 (1); combined oxidative phosphorylation deficiency 52 (1); combined oxidative phosphorylation deficiency 53 (1); combined oxidative phosphorylation deficiency 54 (1); combined oxidative phosphorylation deficiency 55 (1); combined oxidative phosphorylation deficiency 56 (1); combined oxidative phosphorylation deficiency 57 (1); combined oxidative phosphorylation deficiency 35 (1); combined oxidative phosphorylation deficiency 21 (1); combined oxidative phosphorylation deficiency 38 (1); combined oxidative phosphorylation deficiency 13 (1); combined oxidative phosphorylation deficiency 25 (1); combined oxidative phosphorylation deficiency 16 (1); combined oxidative phosphorylation deficiency 28 (1); combined oxidative phosphorylation deficiency 30 (1); combined oxidative phosphorylation deficiency 9 (1); combined oxidative phosphorylation deficiency 5 (1); combined oxidative phosphorylation deficiency 1 (1); combined oxidative phosphorylation deficiency 39 (1); combined oxidative phosphorylation deficiency 19 (1); combined oxidative phosphorylation deficiency 14 (1); combined oxidative phosphorylation deficiency 20 (2); combined oxidative phosphorylation deficiency 8 (1); combined oxidative phosphorylation deficiency 10 (1); combined oxidative phosphorylation deficiency 11 (1); combined oxidative phosphorylation deficiency 36 (1); combined oxidative phosphorylation deficiency 2 (1); combined oxidative phosphorylation deficiency 18 (1); combined oxidative phosphorylation deficiency 24 (1); combined oxidative phosphorylation deficiency 3 (1); combined oxidative phosphorylation deficiency 7 (1); combined oxidative phosphorylation deficiency 31 (1); combined oxidative phosphorylation deficiency 27 (1); combined oxidative phosphorylation deficiency 26 (1); combined oxidative phosphorylation deficiency 15 (1); combined oxidative phosphorylation deficiency 32 (1); combined oxidative phosphorylation deficiency 12 (1); combined oxidative phosphorylation deficiency 4 (1); combined oxidative phosphorylation deficiency 33 (1); combined oxidative phosphorylation deficiency 17 (1); combined oxidative phosphorylation deficiency 34 (1); combined oxidative phosphorylation deficiency 22 (1); combined oxidative phosphorylation deficiency 37 (1); combined oxidative phosphorylation deficiency 23 (1); combined oxidative phosphorylation deficiency 29 (1); combined oxidative phosphorylation deficiency 6 (1); combined oxidative phosphorylation deficiency 49 (1); combined oxidative phosphorylation deficiency 50 (1); combined oxidative phosphorylation deficiency 48 (1); combined oxidative phosphorylation deficiency 45 (1); combined oxidative phosphorylation deficiency 47 (1); combined oxidative phosphorylation deficiency 46 (1); combined oxidative phosphorylation deficiency 43 (1); combined oxidative phosphorylation deficiency 40 (1); combined oxidative phosphorylation deficiency 42 (1); combined oxidative phosphorylation deficiency 41 (1); combined oxidative phosphorylation deficiency 51 (1)
Evidence codes: IEA electronic annotation; TAS traceable author statement

Associated genes (5):
- Fastkd2 (FAST kinase domains 2): implicated via orthology, IEA based on fastkd2 (Dre)
- Mrpl39 (mitochondrial ribosomal protein L39): implicated via orthology, IEA based on MRPL39 (Hsa)
- Mrpl49 (mitochondrial ribosomal protein L49): implicated via orthology, IEA based on MRPL49 (Hsa)
- Mto1 (mitochondrial tRNA translation optimization 1): implicated, TAS (Mto1<Gt(G019A03)Wrst>) PMID:25506927
- Tefm (transcription elongation factor, mitochondrial): implicated via orthology, IEA based on TEFM (Hsa)

Further genes annotated to more specific terms (56):
1700066M21Rik, Aars2, Aifm1, Atp5f1a, C1qbp, Cars2, Crls1, Ears2, Elac2, Fars2, Gatb, Gatc, Gfm1, Gfm2, Gtpbp3, Lyrm4, Mars2, Micos13, Mief2, Mipep, Mrpl12, Mrpl3, Mrpl44, Mrps14, Mrps16,
Mrps2, Mrps22, Mrps23, Mrps25, Mrps28, Mrps34, Mrps7, Mtfmt, Mtrfr, Nars2, Nfs1, Nsun3, Pnpt1, Polrmt, Prorp, Ptcd3, Qrsl1, Rmnd1, Sfxn4, Slc25a26, Tamm41, Tars2, Timm22, Trit1, Trmt10c,
Trmt5, Tsfm, Tufm, Txn2, Vars1, Vars2
